immunodeficiency 33
Drosophila melanogaster, Alliance of Genome Resources disease annotations

A combined immunodeficiency characterized by early-onset severe infection and variable immunological abnormalities that has material basis in hemizygous mutation in the IKBKG gene on chromosome Xq28.

Identifier: DOID:0112003
Synonyms: AMCBX1; atypical mycobacterial infection, disseminated, X-linked 1; Atypical Mycobacterial Infection, Familial Disseminated, X-Linked 1; atypical mycobacteriosis, familial, X-linked 1; IMD33; IMMUNODEFICIENCY 33, MYCOBACTERIOSIS, X-LINKED
Parent terms: is a X-linked recessive disease; is a combined immunodeficiency; is a Nontuberculous Mycobacterium Infections
Evidence codes: IEA electronic annotation

Associated genes (1):
- key (kenny): implicated via orthology, IEA based on IKBKG (Hsa)
